Funisitis (Disorder)
Homo sapiens, Harmonizome dataset DisGeNET Gene-Disease Associations

Link: https://www.disgenet.org/browser/0/1/0/C1275592
Set type: disease
Association: gene-disease associations curated from genetic association studies
Measurement: genetic association by data aggregation from genome-wide association and other genetic association studies

Genes (11):
HCAR3 FN1 RORC IL1A CXCL8 HAMP PLAGL1 MAGEE2 MMP8 IL6 CRP
